# Dihematoporphyrin Ether

Organism: Homo sapiens
Source: Harmonizome dataset CTD Gene-Chemical Interactions
Set type: chemical
Association: gene-chemical associations by manual literature curation
Measurement: association by literature curation

Genes (9):
- IL1B (interleukin 1 beta)
- TNF (tumor necrosis factor)
- PARP1 (poly(ADP-ribose) polymerase 1)
- BCL2 (BCL2 apoptosis regulator)
- EPO (erythropoietin)
- MMP9 (matrix metallopeptidase 9)
- IL10 (interleukin 10)
- HMOX1 (heme oxygenase 1)
- VEGFA (vascular endothelial growth factor A)

Link: http://ctdbase.org/detail.go?type=chem&acc=D017323
